Organism: Homo sapiens
Source: Harmonizome dataset Allen Brain Atlas Adult Human Brain Tissue Gene Expression Profiles
Set type: tissue
Association: gene-tissue associations by differential expression of gene across tissues
Measurement: gene expression by microarray

High expression (117):
- KLK5 (kallikrein related peptidase 5)
- TNFSF13B (TNF superfamily member 13b)
- CD177 (CD177 molecule)
- POM121L8P (POM121 transmembrane nucleoporin like 8, pseudogene)
- LINC01140 (long independently transcribed non-coding RNA 1140)
- CLDN20 (claudin 20)
- TIMM10 (translocase of inner mitochondrial membrane 10)
- TWIST2 (twist family bHLH transcription factor 2)
- SLC39A4 (solute carrier family 39 member 4)
- NEK2 (NIMA related kinase 2)
- AQP9 (aquaporin 9)
- TCAP (titin-cap)
- NUDT9P1 (nudix hydrolase 9 pseudogene 1)
- SP8 (Sp8 transcription factor)
- GSG1 (germ cell associated 1)
- SFTA1P (surfactant associated 1, lncRNA)
- GGCT (gamma-glutamylcyclotransferase)
- OTOGL (otogelin like)
- BHMT (betaine--homocysteine S-methyltransferase)
- GPR160 (G protein-coupled receptor 160)
- DNAL4 (dynein axonemal light chain 4)
- LPAR3 (lysophosphatidic acid receptor 3)
- VKORC1L1 (vitamin K epoxide reductase complex subunit 1L1)
- TFPT (TCF3 fusion partner)
- MCHR2 (melanin concentrating hormone receptor 2)
- C5orf34 (chromosome 5 open reading frame 34)
- PTPRF (protein tyrosine phosphatase receptor type F)
- MPO (myeloperoxidase)
- TNFRSF14 (TNF receptor superfamily member 14)
- SMIM24 (small integral membrane protein 24)
- NPPA (natriuretic peptide A)
- CORO1A (coronin 1A)
- MEIOB (meiosis specific with OB-fold)
- LRRC2 (leucine rich repeat containing 2)
- DNAJC2 (DnaJ heat shock protein family (Hsp40) member C2)
- MTCH1 (mitochondrial carrier 1)
- DCTD (dCMP deaminase)
- ANXA8 (annexin A8)
- HTR3B (5-hydroxytryptamine receptor 3B)
- COPS8 (COP9 signalosome subunit 8)
- SNX3 (sorting nexin 3)
- LINC00689 (long independently transcribed non-coding RNA 689)
- FXYD6 (FXYD domain containing ion transport regulator 6)
- DEFA3 (defensin alpha 3)
- CGREF1 (cell growth regulator with EF-hand domain 1)
- GPNMB (glycoprotein nmb)
- LTK (leukocyte receptor tyrosine kinase)
- FAM32A (family with sequence similarity 32 member A)
- SCARA5 (scavenger receptor class A member 5)
- MRPS23 (mitochondrial ribosomal protein S23)
- ASXL3 (ASXL transcriptional regulator 3)
- RILPL2 (Rab interacting lysosomal protein like 2)
- ENSA (endosulfine alpha)
- WNT10B (Wnt family member 10B)
- RNF32 (ring finger protein 32)
- RPL31P11 (ribosomal protein L31 pseudogene 11)
- EIPR1 (EARP complex and GARP complex interacting protein 1)
- ZFYVE21 (zinc finger FYVE-type containing 21)
- TMEM39B (transmembrane protein 39B)
- ALPL (alkaline phosphatase, biomineralization associated)
- TSPOAP1 (TSPO associated protein 1)
- EARS2 (glutamyl-tRNA synthetase 2, mitochondrial)
- CDKN2D (cyclin dependent kinase inhibitor 2D)
- EXD1 (exonuclease 3'-5' domain containing 1)
- KRT1 (keratin 1)
- ARMC10 (armadillo repeat containing 10)
- MED16 (mediator complex subunit 16)
- NOL4 (nucleolar protein 4)
- PSMG3-AS1 (PSMG3 antisense RNA 1)
- ANGPTL1 (angiopoietin like 1)
- PSMB3 (proteasome 20S subunit beta 3)
- KCTD15 (potassium channel tetramerization domain containing 15)
- LYRM1 (LYR motif containing 1)
- ENDOV (endonuclease V)
- CPNE8 (copine 8)
- ARHGAP28 (Rho GTPase activating protein 28)
- CFAP410 (cilia and flagella associated protein 410)
- HSD11B1L (hydroxysteroid 11-beta dehydrogenase 1 like)
- FADS3 (fatty acid desaturase 3)
- SRRD (SRR1 domain containing)
- FRMPD2 (FERM and PDZ domain containing 2)
- CNRIP1 (cannabinoid receptor interacting protein 1)
- DCDC2 (doublecortin domain containing 2)
- MEDAG (mesenteric estrogen dependent adipogenesis)
- KLHDC4 (kelch domain containing 4)
- DNAJA2 (DnaJ heat shock protein family (Hsp40) member A2)
- PHACTR3 (phosphatase and actin regulator 3)
- FGF22 (fibroblast growth factor 22)
- CUL9 (cullin 9)
- LOC100126784
- OVOL2 (ovo like zinc finger 2)
- MYBPC1 (myosin binding protein C1)
- COA3 (cytochrome c oxidase assembly factor 3)
- ACOT4 (acyl-CoA thioesterase 4)
- PRAP1 (proline rich acidic protein 1)
- COP1 (COP1 E3 ubiquitin ligase)
- CALHM2 (calcium homeostasis modulator family member 2)
- NLRP3 (NLR family pyrin domain containing 3)
- SMUG1 (single-strand-selective monofunctional uracil-DNA glycosylase 1)
- IFT122 (intraflagellar transport 122)
- TAF7L (TATA-box binding protein associated factor 7 like)
- LSM10 (LSM10, U7 small nuclear RNA associated)
- CCL28 (C-C motif chemokine ligand 28)
- MEIS3 (Meis homeobox 3)
- ADGRB3 (adhesion G protein-coupled receptor B3)
- RTP1 (receptor transporter protein 1)
- BRMS1L (BRMS1 like transcriptional repressor)
- PMM1 (phosphomannomutase 1)
- RS1 (retinoschisin 1)
- DOK6 (docking protein 6)
- CMTM4 (CKLF like MARVEL transmembrane domain containing 4)
- ASB2 (ankyrin repeat and SOCS box containing 2)
- SGSM2 (small G protein signaling modulator 2)
- MED8 (mediator complex subunit 8)
- STYK1 (STY kinase 1)
- C22orf39 (chromosome 22 open reading frame 39)
- GBA1LP (glucosylceramidase beta 1 like, pseudogene)

Low expression (328):
FRG2C, C4orf33, C11orf16, HDHD5-AS1, KRTAP13-1, KRTAP22-1, ZNF491, ZNF565, SEMG1, OR5C1, CYP4A11, IL18BP, ESR1, ERN2, CST2, BTN2A3P, SEC14L4, C20orf204, VHRT, MCCD1, F2RL1, MTRR, OLFML1, DEFB135, KRTAP5-2,
LRIT2, C16orf90, ADAMTSL4, PANX3, DDX6, HMGA2, VPREB1, CCDC134, ARTN, PNN, ZNF474, TAP2, WASHC2C, ATG4A, IGFL3, PAQR7, AMIGO3, LEMD2, PRR22, ARHGAP27, TAS2R50, CEACAM22P, CLEC10A, DDX39B, NRG2,
GGT3P, SLC34A2, TMEM114, MYOG, EIF3B, SPDYE2, FAT2, SYT2, ZNF320, LOC284648, CLCN1, SPMIP9, NR5A2, NPPB, IL17RE, WDR38, RAG1, TPSG1, CHST12, STPG2, TMEM255B, MAP2K7, NUDT8, LINC02875, NAT8B,
MCHR2-AS1, HSPB2, WDTC1, SLC23A3, RFX1, NACC2, ZXDB, ABCC1, NPBWR2, DBR1, CTRC, NOS3, KRTAP12-4, IGFBPL1, DPRX, KRTAP4-3, MROH6, LRRC49, TSGA13, PCNX3, CUL5, KRTAP4-4, FTSJ3, IGLL1, KRTAP19-1,
ARHGEF15, CFAP161, CLDN14, ACCSL, KRTAP13-4, OR6W1P, CAGE1, IFNA1, GRM4, XYLT2, BCORL1, CIMAP2, HSBP1L1, KCTD7, CLEC4M, MFSD2B, TREX1, LAMA4, PRSS56, GNRH2, GAPDH, PLCXD2, WASHC2A, KRT3, CSF2RB,
GIPC3, PCSK9, RIPPLY1, SLC46A3, PPY2P, KCTD3, MAPT-AS1, SFN, CCR7, AZU1, FAM193B, FER1L5, ASB10, CHMP4C, ADGRD2, BTBD18, OPN1MW, ABI3, CCR9, UBE4A, OR13H1, LPIN3, MAML3, CIMAP1A, PAPPA,
LOC440570, CCDC61, TRIM62, C1GALT1C1, ACTRT2, YDJC, RXFP4, OR2H2, MIRLET7BHG, OXT, KRTAP19-7, ERVV-1, SPOCD1, IRX1, SMCR8, ZNF252P, ZNF485, CD3E, WT1-AS, KRTAP4-12, GPR157, TTTY13, C6orf15, TAS2R30, SLC14A2,
SPANXA2-OT1, CATSPERT, SLC67A2, LRRC10, TMEM252, KRTAP5-11, OXER1, RTP2, C5orf46, TRPV5, RDH16, CHST4, MCM3AP-AS1, R3HDML, UVSSA, SAMD10, SEPTIN14, TSPY1, OR5H1, CSNK1A1P1, UTP20, OR1E1, PPY, POM121L12, TXNDC15,
ZSWIM5, HTR3C, TNFAIP8, SIGLEC5, NUTM2D, LOC100129917, OTUD7B, GPR32, CCDC69, FLVCR1, PHF12, ZNF840P, TNK1, GIGYF2, DOK3, HTR6, RNF212, CDKN2AIP, NEXN, CDR1, BTN3A2, LHX1, PRR23A, DCST2, OR4X2,
NKX2-8, H2AC12, SCARF1, ZNF844, TTLL2, VESTAR, DEFB4A, ALPP, MTFR1, KRTAP23-1, GDF7, ZNF195, SLC46A1, HSPB9, KCNV2, TUT1, UFSP1, ACTRT1, KISS1, GPR31, ITPRIP, MINDY2, CXCR2P1, GFI1B, TM6SF2,
GALP, LOC644762, ZDHHC1, MUC6, NUTM2F, TROAP, SOS1, PATL1, KMT2A, MUC1, FLJ36848, POMC, DNAJB7, LILRA4, IFNLR1, CSH1, PLA2G4D, ADRB3, OR5T3, KCNE5, LOC729173, VWA8, POM121L4P, OR4A15, FCER2,
BARX1, CRB3, KRTAP4-2, RWDD1, ZSCAN2, LOC100289290, DACT2, MAJIN, FKBP4, GUCD1, GZMM, HID1, HCG9, ZNF592, VAMP5, FAM222A-AS1, ZNF367, ZNF92, NDOR1, LSR, H6PD, ESRRB, IVL, SLC6A6, BEST2,
DHX34, PTPRCAP, FOXD3, FAM43A, TAS2R60, KRTAP5-9, RASSF4, CNFN, FAM120C, ZNF264, ZNF333, ZBTB12, TAS2R43, ZNF805, KIR3DL3, FRAT2, TFF1, CAPN2, ALDH3A2, CDH24, CLDN9, LOC100132306, P2RX3, MASP2, IL36A,
CLDN7, C6orf47, ODAD1

Gene list: gyrus rectus, left
